Organism: Homo sapiens
Source: ChEA3 tissue library, lymphatic
Content: genes co-expressed with the factor in samples of this tissue

Co-expressed genes (300):
ANKRD34B, SERPINA9, POU2AF2, RGS21, NKX6-3, LIPI, RBMY1A3P, CTD-2557P19.4, MYBPC1, SERPINA12, IGHVII-60-1, APOBEC1, RP11-433C9.3, RP11-49G2.4, TBXT, TRBV29OR9-2, HIRAP1, MS4A12, IBSP, RPL32P9, VCX, NMU, CAMK2B, DUSP29, AC010141.8,
CCDC85A, RP11-1053O12.1, CBX3P6, NEUROG2, CCDC140, LSAMP, GNG13, CFAP20DC, HIGD1AP10, RP11-486O13.5, KCNJ11, RP11-359P18.1, CEND1, PIP, CHRNA1, USP2, SH3GL2, RP11-228G3.1, PHF6, RPS6P23, IGHD3-16, DEFB117, RBMY2HP, MMP3, RP1-161N10.1,
RASGRF1, VDAC1P9, XXBAC-BPG248L24.10, MEF2B, ESPNP, MYBPH, RP11-349G13.2, BTNL2, SERPINA2, SLC6A5, FMN2, RGS13, MMP11, HMGB1P1, REEP2, RPL23AP94, FAM184A, RP11-139G7.1, LRRC9, IL40, MAP3K7CL, MAG, IGLV3-7, SLC8A3, RPS29P2,
KCNN3, HMCES, ZNF215, TBX10, FANCA, FGD6, RP11-216P6.2, CORO6, LRRC37A7P, CCDC110, XKRX, SPRED2, ACY3, IRAG2, CH507-9B2.1, PXDNL, S1PR2, IGHD2-2, PRPSAP2, TEX19, WNT2, CTA-246H3.11, NLRP4, AC007322.1, METAP2,
NUGGC, RP11-398A8.2, MNX1, TTTY25P, IGLJ5, COL11A1, CALHM3, AC098828.3, PRKCD, RP11-461O14.3, MAPK10, PDCL2, PLAU, ANGPTL6, XIRP1, AFF2, WNT10A, IL17C, RBMXL2, HMX2, RAB9A, CH507-236L23.4, GNAO1, NANS, TMEM132B,
RBM11, AC007274.5, FAM194C, LSM8, BASP1, CTA-246H3.8, GPR137B, MMP13, PODNL1, NLK, TMED8, LYPD6B, PLPP4, PARP1, IGLJ4, TRPV3, LRFN5, HMX1, CHAT, GALNT14, SH2B2, BPNT1, RP11-104D21.1, MYT1, IGHV3-29,
RASSF6, HMGN1, RP11-315D16.2, ASAP3, SLC7A10, POLR3KP2, ACOD1, ZNF280A, RP11-848P1.7, PDE4C, OCSTAMP, NRG4, SCG2, GFY, DEF8, KLHL6, GPC5, ZPBP2, B3GNT6, HACD2, ATP6V1C2, FCRLB, RAB3GAP2, SIAH2, OVOL2,
SRMS, WEE1, ABTB2, IGKV3-11, MMP2, LRRC15, DNAI7, RP11-163E9.1, MYF6, MTUS2, GCSAM, CCL18, SHOX2, TCEA1, IGHD2-8, IGHVII-31-1, ANKRD13A, MS4A13, SYNGR3, TNNI1, VDR, CD180, VGLL4, B4GALT6, TNKS,
RP11-155G14.1, RBBP7, OR1J1, BIK, CES5A, E2F5, STXBP6, ASPN, SPMIP7, AC018892.8, RP11-398A8.1, ODAD3, RP1-96H9.5, TMEM52B, C5orf46, C10orf55, RP11-798K23.5, SWAP70, POU3F1, HPRT1, EIF5AP2, RP11-399D15.1, CAB39, MIR9-1HG, RP11-673C5.1,
MYF5, RGL3, ZNG1B, RPRD1B, SHCBP1, AP003385.2, DCAF12, IGKV2OR2-2, KLF2P2, ASB13, MAP6, KLF2P1, COL3A1, FAM197Y8, LYPLAL1, TPD52, GCHFR, COL5A1, ARL14EPL, OR10A2, SYNGR2, ELL3, PPP1R27, RFTN1, DAAM1,
MARCKSL1, LL0XNC01-138C3.2, MBD4, BCL7A, SLCO4A1, FRMPD3, NRGN, COL1A1, TENM1, RRAS2, EGR3, ESPN, TRPM8, TRIM36, MED12L, CD83, ATP8A2P3, SNX5, ZCCHC7, MRPL48P1, CTD-2545M3.6, AC004383.3, THAP12P3, ANP32B, KRT18P41,
OR6A2, VEZT, NOTCH4, IGLJ1, TPD52L1, LL0XNC01-131B10.2, IGHVIII-20-2, RPRM, SPATS2, ERP44, RP11-509P12.1, AC242988.1, DPF1, TARM1, CD40, EYA2, MELTF, EBF1, ANKLE1, RNF121, RNF183, TSLIG1, ACTN2, DNAJC7, PTTG1

Transcription factor: ARX (aristaless related homeobox)
